Structure: transmedullary neuron Tm15
Species: Drosophila melanogaster
Database: Alliance of Genome Resources curated wild-type expression
Description: Transmedullary neuron that terminates in lobula layer 5 with both fine and bleb-type arborizations. It displays fine arborizations in medulla layers M2, M3, M4, M5 and M10, and has bleb-type arborizations in layers M3 and M8. It is a cholinergic neuron (Varija Raghu et al., 2011).
Identifier: FBbt:00003803
Synonyms: Tm15
Parent terms: is a transmedullary neuron; is a adult cholinergic neuron

Genes expressed here (1):
- ChAT (Choline acetyltransferase): (adult stage, in situ reporter) PMID:21120933
